# CDK19 (cyclin dependent kinase 19)

Organism: Homo sapiens
Source: KEA3, STRING library
Content: functional partners from STRING

Associated proteins (769):
A1BG-AS1, AAK1, ACOT7, ACTL6A, ACTL6B, ADAT2, ADCY9, ADIPOQ, AFF4, AGO1, AGO2, AGPS, AHI1, AKAP12, AKAP8, ALK, AMBRA1, AMIGO2, ANGPTL4, ANKRD37, AP2M1, APAF1, APOD, AR, ARAP1,
ARHGAP12, ARHGAP15, ARHGAP27, ARHGAP9, ARHGEF6, ARHGEF7, ARID2, ARNT, ARNT2, ARPP21, ASCC1, ASF1A, ASF1B, ATAD2, ATF7IP, AVPI1, AZGP1, B3GNT5, B4GALT1, B4GALT2, B4GALT3, B4GALT7, BAG3, BAZ1A, BAZ1B,
BAZ2A, BAZ2B, BCAT1, BCKDK, BCL6, BCL7C, BIRC8, BNC2, BNIP3L, BPNT2, BPTF, BRAF, BRD2, BRD3, BRD4, BRD8, BRDT, BRF1, BRF2, BUB1, BUB1B, BUB3, CABLES1, CALML3, CARHSP1,
CAVIN4, CCDC74B, CCNA1, CCNA2, CCNB1, CCNB2, CCNB3, CCNC, CCND1, CCND2, CCND3, CCNE1, CCNE2, CCNF, CCNG1, CCNG2, CCNH, CCNI, CCNI2, CCNJL, CCNK, CCNL1, CCNL2, CCNO, CCNP,
CCNQ, CCNT1, CCNT2, CCNY, CD36, CDC16, CDC25A, CDC34, CDC42EP3, CDC6, CDC73, CDCA4, CDCA7L, CDK1, CDK10, CDK11A, CDK11B, CDK12, CDK13, CDK14, CDK15, CDK16, CDK17, CDK18, CDK2,
CDK20, CDK2AP2, CDK3, CDK4, CDK6, CDK7, CDK8, CDK9, CDKN1A, CDKN1B, CDKN2B, CDKN2D, CEBPA, CEBPB, CEBPD, CECR2, CEP70, CFAP119, CFAP52, CHD1, CHD3, CHD4, CHD5, CHD7, CHUK,
CIZ1, CKS1B, CKS2, CLK1, CLK2, CLK4, CLU, CNOT1, CNOT2, CNOT4, CNOT6, CNOT6L, CNPPD1, COMMD4, COPS2, CORT, CPSF2, CPSF6, CPSF7, CRADD, CRB1, CRB2, CREBBP, CSNK2A2, CSPP1,
CSRP1, CTCF, CTDNEP1, CTDP1, CTDSP1, CTDSP2, CTDSPL, CTDSPL2, CTNNB1, CUL3, CUL4A, CUL4B, CUTA, CWF19L2, CYTIP, DAZAP2, DCAF11, DDX17, DDX19B, DDX21, DDX23, DDX49, DDX5, DDX50, DDX55,
DDX59, DHDH, DHX37, DICER1, DNAJC14, DROSHA, DTX2, DUSP3, DVL2, DYNLL2, DYRK1A, DYRK1B, E2F1, E2F2, E2F3, E2F4, E2F5, E2F6, E2F7, E2F8, EBF1, ECPAS, EDIL3, EHMT2, EIF3B,
EIF3C, EIF3D, EIF3E, EIF3F, EIF3I, EIF3J, EIF3K, EIF3M, EIF5, ELAC1, ELAC2, ELF2, EP300, EPHA1, EPHA10, EPHA2, EPHA3, EPHA4, EPHA5, EPHA6, EPHA7, EPHA8, EPHB1, EPHB2, EPHB3,
EPHB4, EPHB6, ERCC3, ERLIN2, ESR1, ESRRA, ETS1, ETS2, ETV4, EXO1, FABP4, FAM120B, FAM90A1, FBH1, FBXW7, FHIT, FKBP15, FMN1, FOSL2, FOXA1, FOXA2, FOXA3, FOXB1, FOXB2, FOXC1,
FOXC2, FOXD1, FOXD2, FOXD3, FOXD4, FOXD4L1, FOXD4L3, FOXD4L4, FOXD4L5, FOXD4L6, FOXE1, FOXE3, FOXF1, FOXF2, FOXG1, FOXH1, FOXI1, FOXI2, FOXI3, FOXJ1, FOXJ2, FOXJ3, FOXK1, FOXK2, FOXL1,
FOXL2, FOXM1, FOXN1, FOXN2, FOXN3, FOXN4, FOXO1, FOXO3, FOXO4, FOXO6, FOXP1, FOXP2, FOXP3, FOXP4, FOXQ1, FOXR1, FOXR2, FOXS1, FUBP1, FUBP3, GALK2, GALNT12, GAPDH, GAR1, GAS7,
GBE1, GCHFR, GDF10, GFER, GGCT, GID4, GIGYF2, GLI1, GNA12, GNAQ, GNB1, GNPTG, GPN1, GPR149, GPR45, GPR63, GSPT2, GTF2A1, GTF2A2, GTF2B, GTF2F1, GUCY1A1, H2AZ1, H2AZ2, HACD1,
HACE1, HASPIN, HDAC1, HDAC2, HDAC3, HDAC8, HECW1, HECW2, HELLS, HELZ2, HEXIM1, HHAT, HINT1, HINT2, HINT3, HIPK3, HIVEP1, HMCN1, HNRNPL, HOXB9, HRAS, HSF1, HSF2, HSF4, HSFX1,
HSFX2, HUS1, IGFBP6, ILF3, ILKAP, INPP4B, INSR, INSRR, INTS11, INTS9, IP6K1, IP6K2, IP6K3, IPMK, IRS4, ITCH, ITGB1BP2, JUN, JUNB, JUND, KAT2A, KAT2B, KAT7, KCNIP3, KDM6A,
KDM6B, KHSRP, KIFAP3, KMT2E, KRAS, KSR1, KSR2, LEP, LIG4, LPAR2, LPL, LTBP1, LY6K, LZIC, MACO1, MAFF, MAPK6, MARF1, MBOAT2, MCM3AP, MDC1, MDN1, MED1, MED10, MED11,
MED12, MED12L, MED13, MED13L, MED14, MED15, MED16, MED17, MED18, MED19, MED20, MED21, MED22, MED23, MED24, MED25, MED26, MED27, MED28, MED29, MED30, MED31, MED4, MED6, MED7,
MED8, MED9, MEIOB, MELK, MKRN1, MMACHC, MMS19, MNAT1, MRE11, MROH9, MRPS24, MTF2, MTREX, MYC, MYEF2, MYSM1, NCOA1, NCOA2, NCOA3, NCOR1, NCOR2, NEDD4, NEDD4L, NELFCD, NIFK,
NIPA1, NIPBL, NOTCH1, NOTCH2, NOTCH2NLA, NOTCH3, NR1H2, NR1H3, NRAS, NSMAF, NUBP1, NUDT6, NUP37, NUP54, NUPR1, OPA1, OR6C1, OSBPL10, OSBPL11, OSBPL5, OSBPL8, OSBPL9, PAAF1, PAK1, PAK3,
PARP4, PASK, PAXIP1, PBRM1, PCDHB6, PCK1, PCMTD1, PHACTR2, PHC2, PHC3, PHF12, PHF20, PHF21A, PIGN, PIN1, PIN4, PIP, PKIG, PKMYT1, PLCB1, PLCB2, PLCB3, PLCB4, PLCD1, PLCD3,
PLCD4, PLCE1, PLCG1, PLCG2, PLCH1, PLCH2, PLCL1, PLCL2, PLCZ1, PLEKHA5, PLEKHA7, PLIN1, PLRG1, PLS1, POLR1A, POLR1C, POLR1H, POLR2A, POLR2B, POLR2C, POLR2D, POLR2E, POLR2F, POLR2G, POLR2H,
POLR2I, POLR2J, POLR2J3, POLR2K, POLR2L, POLR2M, POLR3A, POLR3K, PPARG, PPARGC1A, PPP1CC, PPP1R3C, PPP2CB, PPTC7, PRDM2, PRKAA1, PRKAA2, PRKAB1, PRKAB2, PRMT5, PROS1, PRPF40B, PSEN1, PSEN2, PSMD6,
PSMD7, PSMG2, PTP4A1, PTP4A3, PTPN22, R3HDM1, R3HDM2, RAN, RANBP9, RAP2A, RAP2C, RBBP4, RBSN, RCOR1, RCOR2, RCOR3, RERG, REST, RGS13, RGS22, RGS7BP, RIC1, RMND5A, RNASEH1, RNASEL,
RNF10, RNF20, RNF40, RNPC3, RNPS1, RPA1, RPAP2, RPIA, RPP21, RPRD1A, RPRD1B, RPS12, RPS14, RPS26, RPS3, RPTOR, RRAS2, RUNX1, RXRA, S1PR2, SAC3D1, SAMD4A, SARNP, SART1, SEC22A,
SERTAD2, SETD1A, SETD1B, SETD2, SETD5, SIRT1, SIRT2, SIRT3, SIRT4, SIRT5, SIRT6, SIRT7, SKI, SLA2, SLC22A3, SLC25A43, SLC2A4, SLMAP, SMAD1, SMAD2, SMAD3, SMAD5, SMAD9, SMARCA1, SMARCA2,
SMARCA4, SMARCA5, SMARCC1, SMARCC2, SMARCE1, SMC3, SMG1, SMTNL1, SMURF1, SMURF2, SNX21, SOWAHB, SRPK2, SRSF4, SRSF7, SRSF9, SSBP2, SSBP3, SSU72, ST3GAL3, ST3GAL5, ST3GAL6, STARD7, STAT1, STAT4,
STC2, STEAP2, STK16, STK38, STK40, STT3A, STX12, STX7, SUB1, SUPT20H, SUPT4H1, SUPT5H, SUZ12, SVIL, SYNJ1, TAF1, TAF1L, TAF2, TAF3, TAF9, TAGLN3, TARS2, TBC1D8, TBP, TBPL1,
TBPL2, TCEA1, TCEA2, TCEA3, TCEANC, TCEANC2, TCERG1, TDRD12, TEF, TELO2, TEN1-CDK3, TGFBR2, TGFBR3, THNSL1, THNSL2, THRAP3, TMPRSS11E, TMPRSS11F, TNFRSF25, TP53, TP53BP1, TPD52, TRIAP1, TRIB1, TRIB3,
TRIM44, TRIP12, TRPM2, TXNL4B, UBE2G1, UBE2N, UBE2R2, UBE2W, UBLCP1, UBR5, UBXN7, UGP2, UPK2, USP10, USP11, VRK2, WAC, WDR13, WDR27, WDR38, WDR49, WDR5, WDR5B, WDR77, WDR88,
WDR90, WEE1, WEE2, WNT1, WNT3A, WSB1, WSB2, WWC1, WWP1, WWP2, WWTR1, XPO1, XPO5, XPO6, YAP1, ZC3H13, ZNF554, ZNF66, ZNF668
